microRNA set: SDC3
Species: Homo sapiens
Database: miEAA, miRTarBase mature

microRNAs (15):
- hsa-miR-124-5p
- hsa-miR-190a-5p
- hsa-miR-190b-5p
- hsa-miR-218-5p
- hsa-miR-26b-5p
- hsa-miR-335-5p
- hsa-miR-3689a-5p
- hsa-miR-3689b-5p
- hsa-miR-3689e
- hsa-miR-3689f
- hsa-miR-431-5p
- hsa-miR-4677-3p
- hsa-miR-4679
- hsa-miR-509-3p
- hsa-miR-654-3p
